Structure: spinal cord ventricular layer
Species: Mus musculus
Database: Alliance of Genome Resources curated wild-type expression
Identifier: EMAPA:17585
Parent terms: is a ventricular layer; part of spinal cord lateral wall
Aspect: anatomical structure

Genes expressed here (490):
- 1810010H24Rik: (TS23, RNA in situ) PMID:21267068
- A130088B03Rik: (TS23, RNA in situ) PMID:21267068
- Abca1: (TS23, RNA in situ) PMID:21267068
- Abcd2: (TS23, RNA in situ) PMID:21267068
- Abhd4: (TS23, RNA in situ) PMID:21267068
- Acot1: (TS23, RNA in situ) PMID:21267068
- Acox1: (TS23, RNA in situ) PMID:21267068
- Acss1: (TS22, RNA in situ) PMID:17626619
- Adamts16: (TS23, RNA in situ) PMID:21267068
- Adcyap1r1 (adenylate cyclase activating polypeptide 1 receptor 1): (TS23, RNA in situ) PMID:21267068; (TS22, RNA in situ) PMID:9689127; 1 more
- Add3: (TS23, RNA in situ) PMID:21267068
- Adgrv1: (TS23, RNA in situ) PMID:21267068
- Adhfe1: (TS23, RNA in situ) PMID:21267068
- Agfg2: (TS23, RNA in situ) PMID:21267068
- Aldh1l1 (aldehyde dehydrogenase 1 family, member L1): (TS23, RNA in situ) PMID:21267068
- Aldh6a1: (TS23, RNA in situ) PMID:21267068
- Aldoart2: (TS23, RNA in situ) PMID:21267068
- Aldoc: (TS23, RNA in situ) PMID:21267068; (TS22, RNA in situ) PMID:17626619
- Ankfy1: (TS21, RNA in situ) PMID:28123425
- Apcdd1: (TS21, RNA in situ) PMID:15465500; (TS20, RNA in situ) PMID:22500632
- Appl2: (TS23, RNA in situ) PMID:21267068
- Arhgef10: (TS20, RNA in situ) PMID:14508709
- Arhgef4: (TS23, RNA in situ) PMID:21267068; (TS20, RNA in situ) PMID:22500632; 1 more
- Ascl1: (TS20, RNA in situ) PMID:8217843; (TS20, RNA in situ) PMID:16949349; 2 more
- Asrgl1: (TS23, RNA in situ) PMID:21267068
- Atf4: (TS21, RNA in situ) PMID:19741146
- Atf6b: (TS21, RNA in situ) PMID:19741146
- Atoh1: (TS20, RNA in situ) PMID:16510500
- Atp1b2: (TS23, RNA in situ) PMID:21267068
- Barhl2: (TS23, RNA in situ) PMID:21267068
- Bbx: (TS21, RNA in situ) PMID:19741146
- BC024139: (TS23, RNA in situ) PMID:21267068
- Bcan: (TS23, RNA in situ) PMID:21267068
- Bcl2a1a: (TS23, RNA in situ) PMID:8952545
- Bcr: (TS20, RNA in situ) PMID:19026994
- Bicd2: (TS23, RNA in situ) PMID:21267068
- Bmal1: (TS21, RNA in situ) PMID:19741146
- Boc: (TS20, RNA in situ) PMID:11891987; (TS23, RNA in situ) PMID:11891987; 1 more
- Brd7 (bromodomain containing 7): (TS21, RNA in situ) PMID:19741146
- Btf3: (TS21, RNA in situ) PMID:19741146
- Btg3: (TS20, RNA in situ) PMID:9632145
- Bub1b: (TS23, RNA in situ) PMID:21267068
- Cachd1: (TS23, RNA in situ) PMID:21267068
- Cacna1e: (TS23, RNA in situ) PMID:21267068
- Ccn2: (TS23, RNA in situ) PMID:21267068
- Ccnb1 (cyclin B1): (TS21, RNA in situ) PMID:7624053
- Ccnb2: (TS21, RNA in situ) PMID:7624053
- Ccnd1: (TS21, RNA in situ) PMID:7624053
- Cd164: (TS23, RNA in situ) PMID:21267068
- Cd81: (TS23, RNA in situ) PMID:21267068
- Cdc42ep4: (TS23, RNA in situ) PMID:21267068
- Cdh2 (cadherin 2): (TS22, immunohistochemistry) PMID:18239929; (TS20, immunohistochemistry) PMID:15927725
- Cdk1: (TS21, RNA in situ) PMID:7624053
- Cdk4: (TS23, RNA in situ) PMID:21267068
- Cend1: (TS20, immunohistochemistry) PMID:16949349
- Cetn3: (TS23, RNA in situ) PMID:21267068
- Cfap69: (TS23, RNA in situ) PMID:21267068
- Ciao1: (TS21, RNA in situ) PMID:19741146
- Cited4: (TS21, RNA in situ) PMID:19741146
- Ckm: (TS23, RNA in situ) PMID:21267068
- Clxn: (TS23, RNA in situ) PMID:21267068
- Cmtm8: (TS23, RNA in situ) PMID:21267068
- Cnp: (TS22, RNA in situ) PMID:11091082
- Col2a1: (TS22, RNA in situ) PMID:1879363
- Coq8b (coenzyme Q8B): (TS23, RNA in situ) PMID:21267068
- Cpne2 (copine II): (TS23, RNA in situ) PMID:21267068
- Crabp1: (TS20, RNA in situ) PMID:8563020
- Crabp2: (TS20, RNA in situ) PMID:8563020
- Crym: (TS23, RNA in situ) PMID:21267068
- Csrp2 (cysteine and glycine-rich protein 2): (TS21, RNA in situ) PMID:19741146
- Cst3: (TS23, RNA in situ) PMID:21267068
- Ctbs: (TS23, RNA in situ) PMID:21267068
- Ctso: (TS23, RNA in situ) PMID:21267068
- Cxcr4: (TS23, RNA in situ) PMID:21267068
- Cybrd1: (TS23, RNA in situ) PMID:21267068
- Cyp2j9: (TS23, RNA in situ) PMID:21267068
- Daam2: (TS23, RNA in situ) PMID:21267068; (TS22, RNA in situ) PMID:15464228
- Dag1: (TS20, RNA in situ) PMID:8589441
- Dbx1: (TS23, RNA in situ) PMID:21267068; (TS20, RNA in situ) PMID:8798145
- Dbx2: (TS23, RNA in situ) PMID:21267068; (TS20, immunohistochemistry) PMID:12062039; 1 more
- Ddah1 (dimethylarginine dimethylaminohydrolase 1): (TS23, RNA in situ) PMID:21267068
- Dhcr24: (TS23, RNA in situ) PMID:21267068
- Dipk1c: (TS23, RNA in situ) PMID:21267068
- Dixdc1: (TS20, RNA in situ) PMID:16378754
- Dkk3: (TS20, RNA in situ) PMID:10495270; (TS23, RNA in situ) PMID:21267068
- Dlk2 (delta like non-canonical Notch ligand 2): (TS24, immunohistochemistry) PMID:30888503
- Dll1: (TS23, RNA in situ) PMID:21267068; (TS20, RNA in situ) PMID:9272948; 1 more
- Dll3: (TS20, RNA in situ) PMID:9272948
- Dnajb13: (TS23, RNA in situ) PMID:21267068
- Drc3: (TS23, RNA in situ) PMID:21267068
- Dtna: (TS23, RNA in situ) PMID:21267068
- Dtx1: (TS20, RNA in situ) PMID:11731257
- E2f1: (TS26, RNA in situ) PMID:9376316; (TS22, RNA in situ) PMID:7624053; 3 more
- E2f2: (TS26, RNA in situ) PMID:9376316; (TS20, RNA in situ) PMID:9376316; 1 more
- E2f3: (TS21, RNA in situ) PMID:19741146; (TS26, RNA in situ) PMID:9376316
- E2f4: (TS20, RNA in situ) PMID:9376316; (TS26, RNA in situ) PMID:9376316
- E2f5: (TS20, RNA in situ) PMID:9376316; (TS21, RNA in situ) PMID:19741146; 1 more
- E2f6: (TS21, RNA in situ) PMID:19741146
- Eaf2: (TS20, RNA in situ) PMID:14517999
- Ebf1: (TS20, RNA in situ) PMID:16510500
- Ecm2: (TS23, RNA in situ) PMID:21267068
- Ednrb: (TS23, RNA in situ) PMID:21267068
- Efhc1: (TS26, RNA in situ) PMID:18164683
- Efna4: (TS21, RNA in situ) PMID:8903354
- Efnb1: (TS23, RNA in situ) PMID:21267068; (TS21, RNA in situ) PMID:8903354
- Efnb2: (TS23, RNA in situ) PMID:21267068; (TS20, RNA in situ) PMID:8808709
- Egfr: (TS22, immunohistochemistry) PMID:11553295
- Egr4: (TS21, RNA in situ) PMID:19741146
- Emp2: (TS23, RNA in situ) PMID:21267068
- Epdr1: (TS23, RNA in situ) PMID:21267068
- Epha5: (TS21, knock-in reporter) PMID:17952132
- Eps15: (TS20, RNA in situ) PMID:7566980; (TS22, RNA in situ) PMID:7566980
- Erbb2: (TS23, RNA in situ) PMID:21267068
- Erf: (TS21, RNA in situ) PMID:19741146
- Evx1: (TS20, RNA in situ) PMID:7579515
- Evx2: (TS20, RNA in situ) PMID:7579515
- Exo1: (TS23, RNA in situ) PMID:21267068
- Extl3: (TS20, RNA in situ) PMID:15246697
- Ezr: (TS23, RNA in situ) PMID:21267068
- F3: (TS23, RNA in situ) PMID:21267068
- Fabp7: (TS22, immunohistochemistry) PMID:7956838; (TS20, immunohistochemistry) PMID:15893981; 3 more
- Fam180a: (TS23, RNA in situ) PMID:21267068
- Fam181b: (TS22, RNA in situ) PMID:26407640
- Fat4: (TS22, RNA in situ) PMID:16059920
- Fgfbp3: (TS20, RNA in situ) PMID:22500632
- Fgfr1: (TS20, RNA in situ) PMID:1667382; (TS22, RNA in situ) PMID:1667382; 1 more
- Fgfr2: (TS22, RNA in situ) PMID:1667382; (TS22, RNA in situ) PMID:16123981; 1 more
- Fgfr3: (TS22, RNA in situ) PMID:12842915; (TS22, RNA in situ) PMID:16123981
- Fgfr4: (TS22, RNA in situ) PMID:16123981
- Fgfrl1: (TS23, RNA in situ) PMID:21267068
- Firre: (TS23, RNA in situ) PMID:21267068
- Flnc: (TS23, RNA in situ) PMID:21267068
- Foxb1: (TS23, RNA in situ) PMID:21267068; (TS20, RNA in situ) PMID:8861101
- Foxj1: (TS21, RNA in situ) PMID:19741146
- Foxk1: (TS21, RNA in situ) PMID:19741146
- Foxm1: (TS21, RNA in situ) PMID:19741146
- Foxo4: (TS21, RNA in situ) PMID:19741146
- Frzb: (TS23, RNA in situ) PMID:21267068
- Fscn1: (TS20, RNA in situ) PMID:15465486; (TS22, RNA in situ) PMID:15465486
- Fstl1: (TS22, RNA in situ) PMID:19595790; (TS20, RNA in situ) PMID:19595790; 1 more
- Fzd10: (TS22, RNA in situ) PMID:19056517; (TS24, RNA in situ) PMID:19056517
- Fzd2: (TS25, RNA in situ) PMID:8626800
- Fzd9: (TS23, RNA in situ) PMID:21267068
- Gabrd: (TS23, RNA in situ) PMID:21267068
- Gask1b: (TS23, RNA in situ) PMID:21267068
- Gli2: (TS23, RNA in situ) PMID:21267068
- Glis2: (TS20, RNA in situ) PMID:11262234
- Gnai2: (TS23, RNA in situ) PMID:21267068
- Gng12: (TS23, RNA in situ) PMID:21267068
- Gpc4: (TS23, RNA in situ) PMID:21267068
- Gpd1: (TS23, RNA in situ) PMID:21267068
- Gpi1: (TS22, RNA in situ) PMID:17626619
- Gpm6a: (TS21, immunohistochemistry) PMID:1286213
- Gpm6b: (TS21, immunohistochemistry) PMID:1286213
- Gpt2: (TS23, RNA in situ) PMID:21267068
- Gramd1c: (TS23, RNA in situ) PMID:21267068
- Grb10: (TS23, RNA in situ) PMID:21267068
- Gsta4: (TS23, RNA in situ) PMID:21267068
- Gtf2i: (TS21, RNA in situ) PMID:19741146
- Gtf2ird1: (TS20, immunohistochemistry) PMID:12971990
- H1f0: (TS21, immunohistochemistry) PMID:28766996
- H1f10: (TS21, immunohistochemistry) PMID:28766996
- H2az2: (TS23, RNA in situ) PMID:21267068
- Hacl1: (TS23, RNA in situ) PMID:21267068
- Hdac8: (TS23, RNA in situ) PMID:21267068
- Hes1: (TS23, RNA in situ) PMID:21267068; (TS20, RNA in situ) PMID:23134481; 2 more
- Hes3: (TS20, RNA in situ) PMID:9152013; (TS21, RNA in situ) PMID:9152013; 1 more
- Hes5: (TS21, RNA in situ) PMID:19741146; (TS20, RNA in situ) PMID:12666205
- Hey1: (TS20, RNA in situ) PMID:12947105
- Hey2: (TS23, RNA in situ) PMID:21267068; (TS20, RNA in situ) PMID:12947105
- Hip1r: (TS20, RNA in situ) PMID:19026994
- Hmg20b: (TS21, RNA in situ) PMID:19741146
- Hmgb1: (TS21, RNA in situ) PMID:19741146
- Hmgb2: (TS23, RNA in situ) PMID:21267068; (TS21, RNA in situ) PMID:19741146
- Hmgn1: (TS22, immunohistochemistry) PMID:16382150
- Hopx: (TS20, RNA in situ) PMID:22500632; (TS20, RNA in situ) PMID:12297045; 1 more
- Hoxb3: (TS20, RNA in situ) PMID:1685115
- Hoxb6: (TS20, RNA in situ) PMID:1685115
- Hoxb7: (TS20, RNA in situ) PMID:1983116; (TS22, RNA in situ) PMID:1983116
- Hoxb8: (TS20, RNA in situ) PMID:1685115
- Hoxb9: (TS20, RNA in situ) PMID:1685115
- Hoxc8: (TS20, RNA in situ) PMID:1685115
- Hoxd3: (TS21, RNA in situ) PMID:19741146
- Hs3st1: (TS23, RNA in situ) PMID:21267068
- Hs3st3a1: (TS23, RNA in situ) PMID:21267068
- Hsd17b4 (hydroxysteroid (17-beta) dehydrogenase 4): (TS23, RNA in situ) PMID:21267068
- Id1 (inhibitor of DNA binding 1, HLH protein): (TS21, RNA in situ) PMID:19741146; (TS22, RNA in situ) PMID:1361374
- Id2: (TS20, RNA in situ) PMID:7637581; (TS21, RNA in situ) PMID:19741146
- Id3: (TS21, RNA in situ) PMID:19741146
- Ide: (TS23, RNA in situ) PMID:21267068
- Igdcc4: (TS23, RNA in situ) PMID:21267068
- Il17rd: (TS23, RNA in situ) PMID:21267068
- Irx1: (TS21, RNA in situ) PMID:19741146
- Irx2: (TS21, RNA in situ) PMID:10704856
- Irx3 (Iroquois related homeobox 3): (TS20, RNA in situ) PMID:12842915; (TS21, RNA in situ) PMID:19741146
- Irx4: (TS21, RNA in situ) PMID:11520674
- Irx5: (TS21, RNA in situ) PMID:10704856
- Irx6: (TS20, RNA in situ) PMID:11335133; (TS21, RNA in situ) PMID:11520674
- Itgav: (TS23, RNA in situ) PMID:21267068
- Itgb8: (TS23, RNA in situ) PMID:21267068
- Itsn1: (TS23, RNA in situ) PMID:21267068
- Jmjd1c: (TS23, RNA in situ) PMID:21267068
- Kcne5 (potassium voltage-gated channel subfamily E regulatory subunit 5): (TS23, RNA in situ) PMID:21267068
- Kcnj10 (potassium inwardly-rectifying channel, subfamily J, member 10): (TS23, RNA in situ) PMID:21267068
- Kcnmb4: (TS23, RNA in situ) PMID:21267068
- Kif1b: (TS23, RNA in situ) PMID:21267068
- Kif23: (TS23, RNA in situ) PMID:21267068
- Kirrel2: (TS20, RNA in situ) PMID:15927725; (TS20, RNA in situ) PMID:20004188; 2 more
- Klf15: (TS21, RNA in situ) PMID:19741146; (TS23, RNA in situ) PMID:21267068
- Klf9: (TS20, RNA in situ) PMID:22500632
- Klhl35: (TS23, RNA in situ) PMID:21267068
- Klhl5: (TS23, RNA in situ) PMID:21267068
- Kpna1: (TS23, RNA in situ) PMID:21267068
- Lama1: (TS20, RNA in situ) PMID:8359228; (TS23, RNA in situ) PMID:21267068
- Lamc1: (TS20, RNA in situ) PMID:8359228
- Lbx1: (TS20, immunohistochemistry) PMID:20004188
- Lhfpl6: (TS23, RNA in situ) PMID:21267068
- Lhx2: (TS21, RNA in situ) PMID:19741146
- Lhx4: (TS21, RNA in situ) PMID:19741146
- Lhx8: (TS21, RNA in situ) PMID:19741146
- Lipg: (TS23, RNA in situ) PMID:21267068
- Lmcd1: (TS23, RNA in situ) PMID:21267068
- Lmx1b (LIM homeobox transcription factor 1 beta): (TS20, RNA in situ) PMID:16510500
- Lpin1: (TS23, RNA in situ) PMID:21267068
- Lrp1: (TS23, RNA in situ) PMID:21267068
- Lrp2: (TS23, RNA in situ) PMID:21267068
- Lrp4: (TS23, RNA in situ) PMID:21267068
- Ltbp3 (latent transforming growth factor beta binding protein 3): (TS23, RNA in situ) PMID:21267068
- Lxn: (TS23, RNA in situ) PMID:21267068
- Macrod2: (TS20, RNA in situ) PMID:17586838
- Map2: (TS20, immunohistochemistry) PMID:7878471
- Map3k19: (TS23, RNA in situ) PMID:21267068
- Mbp: (TS22, RNA in situ) PMID:11955448
- Mcm2: (TS23, RNA in situ) PMID:21267068
- Mecp2: (TS22, RNA in situ) PMID:15780747; (TS24, RNA in situ) PMID:15780747; 1 more
- Mesd: (TS23, RNA in situ) PMID:21267068
- Metrn (meteorin, glial cell differentiation regulator): (TS23, RNA in situ) PMID:21267068; (TS21, RNA in situ) PMID:15085178; 2 more
- Mfge8: (TS23, RNA in situ) PMID:21267068
- Mgst1 (microsomal glutathione S-transferase 1): (TS23, RNA in situ) PMID:21267068
- Miat: (TS20, RNA in situ) PMID:29237115
- Mid1: (TS21, RNA in situ) PMID:19741146
- Mir9-1: (TS20, RNA in situ) PMID:23134481
- Mir9-2: (TS20, RNA in situ) PMID:23134481
- Mir9-3hg: (TS20, RNA in situ) PMID:29237115; (TS23, RNA in situ) PMID:21267068
- Mki67 (antigen identified by monoclonal antibody Ki 67): (TS20, immunohistochemistry) PMID:12368262; (TS21, immunohistochemistry) PMID:28766996
- Mlc1 (megalencephalic leukoencephalopathy with subcortical cysts 1 homolog (human)): (TS23, RNA in situ) PMID:21267068
- Mlxipl: (TS20, RNA in situ) PMID:11230181
- Mmd2: (TS20, RNA in situ) PMID:22500632
- Mpdz: (TS23, RNA in situ) PMID:21267068
- Mrps18c: (TS23, RNA in situ) PMID:21267068
- Msi1: (TS22, immunohistochemistry) PMID:8660864; (TS22, immunohistochemistry) PMID:11588182; 1 more
- Msi2: (TS22, immunohistochemistry) PMID:11588182
- Msx2: (TS20, RNA in situ) PMID:7720556
- Msx3 (msh homeobox 3): (TS20, RNA in situ) PMID:8887328
- Mt1 (metallothionein 1): (TS23, RNA in situ) PMID:21267068
- Mt3: (TS23, RNA in situ) PMID:21267068
- Mtmr10: (TS23, RNA in situ) PMID:21267068
- Muc1: (TS23, RNA in situ) PMID:21267068
- Mxd3: (TS21, RNA in situ) PMID:19741146
- Mybl1 (Myb proto-oncogene like 1): (TS20, RNA in situ) PMID:7813437
- Mycn: (TS20, immunohistochemistry)
- Myo10: (TS23, RNA in situ) PMID:21267068
- Myorg: (TS23, RNA in situ) PMID:21267068
- Myot: (TS21, RNA in situ) PMID:11335118
- Myt1: (TS20, RNA in situ) PMID:24214099; (TS21, RNA in situ) PMID:12351189
- Naaa (N-acylethanolamine acid amidase): (TS23, RNA in situ) PMID:21267068
- Nav2: (TS20, RNA in situ) PMID:19026994
- Nbn: (TS20, RNA in situ) PMID:10915761
- Ncam2: (TS21, immunohistochemistry) PMID:25875008
- Ncapg: (TS23, RNA in situ) PMID:21267068
- Nckap5: (TS23, RNA in situ) PMID:21267068
- Ncor2 (nuclear receptor co-repressor 2): (TS23, RNA in situ) PMID:21267068
- Ndrg2: (TS23, RNA in situ) PMID:21267068; (TS20, RNA in situ) PMID:22500632; 2 more
- Ndrg3: (TS22, RNA in situ) PMID:10581191
- Nedd1: (TS22, immunohistochemistry) PMID:18239929
- Nedd9 (neural precursor cell expressed, developmentally down-regulated gene 9): (TS20, RNA in situ) PMID:18282814; (TS23, RNA in situ) PMID:21267068
- Nell2: (TS20, RNA in situ) PMID:26586761
- Neo1: (TS22, immunohistochemistry) PMID:17604699; (TS23, RNA in situ) PMID:9264410; 1 more
- Nes: (TS20, immunohistochemistry) PMID:18282814; (TS20, immunohistochemistry) PMID:16949349; 1 more
- Neurod1: (TS21, RNA in situ) PMID:8858147
- Neurod4: (TS21, RNA in situ) PMID:19741146
- Neurog1 (neurogenin 1): (TS21, RNA in situ) PMID:8858147; (TS20, RNA in situ) PMID:9000438
- Neurog2: (TS20, RNA in situ) PMID:9000438
- Nf1: (TS20, immunohistochemistry) PMID:8314000
- Nfatc3: (TS21, RNA in situ) PMID:19741146
- Nfia: (TS21, RNA in situ) PMID:19741146; (TS20, immunohistochemistry) PMID:22500632
- Nfib: (TS21, RNA in situ) PMID:19741146
- Nfix: (TS21, RNA in situ) PMID:19741146
- Nherf1: (TS23, RNA in situ) PMID:21267068
- Nhlh1: (TS23, RNA in situ) PMID:21267068
- Ninj1: (TS23, RNA in situ) PMID:21267068
- Nkx2-2: (TS20, immunohistochemistry) PMID:12842915; (TS21, immunohistochemistry) PMID:17332510; 3 more
- Nkx6-1: (TS20, RNA in situ) PMID:12842915; (TS21, RNA in situ) PMID:19741146
- Notch1: (TS21, immunohistochemistry) PMID:17685488; (TS22, RNA in situ) PMID:11731257; 4 more
- Notch2: (TS21, RNA in situ) PMID:15882997; (TS20, RNA in situ) PMID:11731257; 1 more
- Notch3: (TS20, RNA in situ) PMID:11731257
- Nppc (natriuretic peptide type C): (TS20, RNA in situ) PMID:15196958; (TS22, RNA in situ) PMID:15196958
- Nr1h2 (nuclear receptor subfamily 1, group H, member 2): (TS21, RNA in situ) PMID:19741146
- Nr2e1: (TS21, RNA in situ) PMID:19741146
- Nr2f1: (TS21, RNA in situ) PMID:8804707
- Nrarp (Notch-regulated ankyrin repeat protein): (TS23, RNA in situ) PMID:21267068
- Nsd1: (TS21, RNA in situ) PMID:19741146
- Ntn1: (TS23, RNA in situ) PMID:21267068; (TS20, knock-in reporter) PMID:16510500; 5 more
- Ntrk2: (TS20, RNA in situ) PMID:18760367
- Nuak2: (TS23, RNA in situ) PMID:21267068
- Numb: (TS20, immunohistochemistry) PMID:9169836
- Nwd1: (TS23, RNA in situ) PMID:21267068; (TS21, immunohistochemistry) PMID:30004576
- Olig1: (TS20, RNA in situ) PMID:10719889; (TS20, RNA in situ) PMID:10719888; 4 more
- Olig2 (oligodendrocyte transcription factor 2): (TS22, immunohistochemistry) PMID:17332510; (TS22, immunohistochemistry) PMID:11960707; 16 more
- Otx2: (TS21, RNA in situ) PMID:19741146
- P4ha3: (TS23, RNA in situ) PMID:21267068
- Pacrg: (TS23, RNA in situ) PMID:21267068
- Paqr6: (TS23, RNA in situ) PMID:21267068
- Paqr7: (TS23, RNA in situ) PMID:21267068
- Pard3: (TS21, immunohistochemistry) PMID:12203721; (TS24, immunohistochemistry) PMID:12203721
- Pax3: (TS20, RNA in situ) PMID:16510500; (TS20, RNA in situ) PMID:8050356; 5 more
- Pax6: (TS20, RNA in situ) PMID:1687460; (TS20, RNA in situ) PMID:7720556; 11 more
- Pax7: (TS21, RNA in situ) PMID:19741146; (TS20, RNA in situ) PMID:1982921; 1 more
- Pbk: (TS23, RNA in situ) PMID:21267068
- Pbxip1: (TS23, RNA in situ) PMID:21267068
- Pcdh15: (TS22, RNA in situ) PMID:11429292
- Pcna (proliferating cell nuclear antigen): (TS21, immunohistochemistry) PMID:19114063; (TS22, immunohistochemistry) PMID:17604699; 1 more
- Pdgfra: (TS21, immunohistochemistry) PMID:9373024; (TS20, RNA in situ) PMID:15880651; 4 more
- Pdlim4: (TS21, RNA in situ) PMID:19741146; (TS23, RNA in situ) PMID:21267068
- Pdpn: (TS23, RNA in situ) PMID:21267068
- Pea15a: (TS23, RNA in situ) PMID:21267068
- Pea15b-ps: (TS23, RNA in situ) PMID:21267068
- Per2: (TS21, RNA in situ) PMID:19741146
- Pgpep1: (TS23, RNA in situ) PMID:21267068
- Phf21a: (TS21, RNA in situ) PMID:19741146
- Phlpp1: (TS23, RNA in situ) PMID:21267068
- Pif1: (TS23, RNA in situ) PMID:21267068
- Pimreg: (TS23, RNA in situ) PMID:21267068
- Pknox1: (TS21, RNA in situ) PMID:19741146
- Pla2g7: (TS23, RNA in situ) PMID:21267068
- Plagl1: (TS20, RNA in situ) PMID:16193498
- Plat: (TS21, RNA in situ) PMID:7743938
- Pld2: (TS23, RNA in situ) PMID:21267068
- Plp1: (TS22, RNA in situ) PMID:11955448; (TS22, RNA in situ) PMID:10719888
- Plpp3: (TS21, knock-in reporter) PMID:19123136
- Plxna3: (TS20, RNA in situ) PMID:11688557
- Plxnb1: (TS23, RNA in situ) PMID:14534257
- Plxnb2: (TS23, RNA in situ) PMID:21267068
- Pnck: (TS21, RNA in situ) PMID:17056143; (TS23, RNA in situ) PMID:17056143
- Pou3f3: (TS23, RNA in situ) PMID:21267068
- Pou4f1: (TS20, RNA in situ) PMID:16510500
- Ppt1: (TS23, RNA in situ) PMID:21267068
- Prdm13: (TS22, RNA in situ) PMID:23639443; (TS21, RNA in situ) PMID:23639443; 1 more
- Prdm8: (TS21, immunohistochemistry) PMID:19616129
- Prex1: (TS20, RNA in situ) PMID:15858067; (TS21, RNA in situ) PMID:15858067; 3 more
- Prickle1: (TS21, RNA in situ) PMID:23420014
- Prickle3: (TS21, RNA in situ) PMID:19741146
- Prokr1: (TS23, RNA in situ) PMID:21267068
- Psat1: (TS23, RNA in situ) PMID:21267068
- Psme3: (TS23, RNA in situ) PMID:21267068
- Ptch1: (TS23, RNA in situ) PMID:21267068; (TS20, RNA in situ) PMID:8787761; 1 more
- Pter: (TS23, RNA in situ) PMID:21267068
- Ptf1a (pancreas specific transcription factor, 1a): (TS20, immunohistochemistry) PMID:20004188
- Ptpn4: (TS23, RNA in situ) PMID:21267068
- Ptprk: (TS20, RNA in situ) PMID:9510027
- Ptprz1: (TS26, immunohistochemistry) PMID:22681904; (TS26, RNA in situ) PMID:8387522; 2 more
- Qki: (TS23, RNA in situ) PMID:21267068
- Rapgef5: (TS22, RNA in situ) PMID:31163262; (TS21, RNA in situ) PMID:31163262
- Rara: (TS20, immunohistochemistry) PMID:8174226
- Rarb: (TS20, immunohistochemistry) PMID:8174226; (TS21, RNA in situ) PMID:10842077
- Rasa3: (TS23, RNA in situ) PMID:21267068
- Rassf2: (TS23, RNA in situ) PMID:21267068
- Rb1: (TS21, RNA in situ) PMID:7624053; (TS22, RNA in situ) PMID:7624053
- Rbl1: (TS21, RNA in situ) PMID:9150384
- Rbp1 (retinol binding protein 1, cellular): (TS20, RNA in situ) PMID:8563020
- Rcn1: (TS23, RNA in situ) PMID:21267068
- Rdh5: (TS23, RNA in situ) PMID:21267068
- Reep3: (TS23, RNA in situ) PMID:21267068
- Rest: (TS21, RNA in situ) PMID:19741146; (TS20, RNA in situ) PMID:7871435
- Rfx3 (regulatory factor X, 3 (influences HLA class II expression)): (TS21, RNA in situ) PMID:19741146
- Rfx4: (TS21, RNA in situ) PMID:19741146; (TS23, RNA in situ) PMID:21267068
- Rgcc: (TS23, RNA in situ) PMID:21267068
- Rgs20: (TS23, RNA in situ) PMID:21267068
- Rhcg: (TS23, RNA in situ) PMID:21267068
- Rlbp1: (TS23, RNA in situ) PMID:21267068; (TS22, RNA in situ) PMID:21996446
- Rnf180: (TS23, RNA in situ) PMID:21267068
- Robo3: (TS21, immunohistochemistry) PMID:30697732; (TS22, RNA in situ) PMID:30697732; 1 more
- Rpa1: (TS23, RNA in situ) PMID:21267068
- Rps27l: (TS23, RNA in situ) PMID:21267068
- Rxra: (TS21, RNA in situ) PMID:19741146
- Rxrb: (TS21, RNA in situ) PMID:19741146
- Sall1: (TS23, RNA in situ) PMID:21267068; (TS20, RNA in situ) PMID:11231076; 1 more
- Sall2: (TS21, RNA in situ) PMID:19741146
- Sall3: (TS23, RNA in situ) PMID:21267068; (TS20, RNA in situ) PMID:8798152; 1 more
- Scd3 (stearoyl-coenzyme A desaturase 3): (TS23, RNA in situ) PMID:21267068
- Sdf2l1: (TS23, RNA in situ) PMID:21267068
- Sema3a: (TS20, RNA in situ) PMID:8812066
- Sema3b: (TS20, RNA in situ) PMID:8812066
- Sema5b: (TS23, RNA in situ) PMID:8812066; (TS20, RNA in situ) PMID:8812066
- Sema6d: (TS23, RNA in situ) PMID:21267068
- Septin8: (TS23, RNA in situ) PMID:21267068
- Serpine2: (TS23, RNA in situ) PMID:21267068
- Sfxn5: (TS23, RNA in situ) PMID:21267068
- Shc3: (TS23, RNA in situ) PMID:21267068
- Shroom3: (TS23, RNA in situ) PMID:21267068
- Six5: (TS21, RNA in situ) PMID:19741146
- Slc1a3 (solute carrier family 1 (glial high affinity glutamate transporter), member 3): (TS21, RNA in situ) PMID:9364068; (TS21, RNA in situ) PMID:15085178; 10 more
- Slc27a1 (solute carrier family 27 (fatty acid transporter), member 1): (TS23, RNA in situ) PMID:21267068
- Slc39a1: (TS23, RNA in situ) PMID:21267068
- Slc39a12: (TS23, RNA in situ) PMID:21267068
- Slc43a2: (TS23, RNA in situ) PMID:21267068
- Slc6a9 (solute carrier family 6 (neurotransmitter transporter, glycine), member 9): (TS23, RNA in situ) PMID:21267068; (TS20, RNA in situ) PMID:7891186
- Slc7a10: (TS23, RNA in situ) PMID:21267068
- Slc7a3: (TS23, RNA in situ) PMID:21267068
- Slit1: (TS20, RNA in situ) PMID:19258013
- Slitrk2: (TS23, RNA in situ) PMID:21267068; (TS22, RNA in situ) PMID:14550773
- Smad3: (TS20, RNA in situ) PMID:11231077
- Smad5: (TS23, RNA in situ) PMID:21267068
- Smarca4: (TS21, RNA in situ) PMID:7904967; (TS20, RNA in situ) PMID:7904967
- Smarcad1: (TS20, knock-in reporter) PMID:1489724; (TS26, RNA in situ) PMID:1489724; 4 more
- Smarcc1: (TS21, RNA in situ) PMID:19741146
- Smarce1: (TS21, RNA in situ) PMID:19741146
- Smoc1: (TS23, RNA in situ) PMID:21267068
- Snx3: (TS23, RNA in situ) PMID:20817026; (TS26, RNA in situ) PMID:20817026
- Snx5: (TS23, RNA in situ) PMID:21267068
- Socs4: (TS23, RNA in situ) PMID:21267068
- Sox1: (TS20, immunohistochemistry) PMID:15893981; (TS23, RNA in situ) PMID:21267068
- Sox10: (TS20, RNA in situ) PMID:10719889; (TS20, RNA in situ) PMID:15880651; 8 more
- Sox11: (TS20, immunohistochemistry) PMID:20646169; (TS20, RNA in situ) PMID:10925158
- Sox13: (TS26, immunohistochemistry) PMID:26525805; (TS23, immunohistochemistry) PMID:26525805; 1 more
- Sox14: (TS21, RNA in situ) PMID:19741146
- Sox2: (TS23, RNA in situ) PMID:21267068; (TS20, immunohistochemistry) PMID:15893981; 7 more
- Sox21: (TS21, RNA in situ) PMID:19741146
- Sox3: (TS20, immunohistochemistry) PMID:15893981; (TS21, RNA in situ) PMID:8625802
- Sox4: (TS20, RNA in situ) PMID:10925158; (TS20, immunohistochemistry) PMID:20646169
- Sox8: (TS20, immunohistochemistry) PMID:15893981; (TS22, knock-in reporter) PMID:12842915
- Sox9: (TS20, immunohistochemistry) PMID:15893981; (TS20, immunohistochemistry) PMID:22500632; 7 more
- Sp1: (TS21, RNA in situ) PMID:19741146
- Specc1 (sperm antigen with calponin homology and coiled-coil domains 1): (TS23, RNA in situ) PMID:21267068
- Spire1: (TS22, RNA in situ) PMID:15053972; (TS22, RNA in situ) PMID:20723621
- Srebf1: (TS21, RNA in situ) PMID:19741146
- Ssh2: (TS22, RNA in situ) PMID:14531860
- St8sia2 (ST8 alpha-N-acetyl-neuraminide alpha-2,8-sialyltransferase 2): (TS20, RNA in situ) PMID:9499389
- St8sia4: (TS20, RNA in situ) PMID:9499389
- Suclg2: (TS23, RNA in situ) PMID:21267068
- Sulf1: (TS20, RNA in situ) PMID:19258013
- Sulf2: (TS20, RNA in situ) PMID:19258013
- Tacc1: (TS22, immunohistochemistry) PMID:16496324
- Tardbp: (TS20, knock-in reporter) PMID:20040602
- Tbca (tubulin cofactor A): (TS23, RNA in situ) PMID:21267068
- Tbpl1: (TS21, RNA in situ) PMID:19741146
- Tcf12: (TS20, RNA in situ) PMID:15018808; (TS21, RNA in situ) PMID:19741146
- Tcf3: (TS21, RNA in situ) PMID:19741146
- Tcf4: (TS21, RNA in situ) PMID:19741146
- Tcf7l1: (TS21, RNA in situ) PMID:19741146
- Tcf7l2: (TS23, RNA in situ) PMID:21267068; (TS21, RNA in situ) PMID:19741146
- Tead1: (TS20, RNA in situ) PMID:8702974; (TS23, RNA in situ) PMID:8702974
- Tead2: (TS21, RNA in situ) PMID:19741146; (TS23, RNA in situ) PMID:8702974; 2 more
- Tfb2m (transcription factor B2, mitochondrial): (TS23, RNA in situ) PMID:21267068
- Tfdp1: (TS26, RNA in situ) PMID:9376316; (TS21, RNA in situ) PMID:19741146; 1 more
- Tfeb (transcription factor EB): (TS21, RNA in situ) PMID:19741146
- Tgif2 (TGFB-induced factor homeobox 2): (TS21, RNA in situ) PMID:19741146; (TS23, RNA in situ) PMID:21267068
- Tjp1: (TS20, immunohistochemistry) PMID:15927725
- Tle1: (TS22, immunohistochemistry) PMID:9572356
- Tle3: (TS20, RNA in situ) PMID:8989517
- Tle4: (TS20, RNA in situ) PMID:8892234; (TS22, immunohistochemistry) PMID:9572356
- Tmem100: (TS23, RNA in situ) PMID:21267068
- Tmem132c (transmembrane protein 132C): (TS23, RNA in situ) PMID:21267068
- Tmem47: (TS23, RNA in situ) PMID:21267068
- Tox3: (TS23, RNA in situ) PMID:21267068
- Tpp1 (tripeptidyl peptidase I): (TS23, RNA in situ) PMID:21267068
- Trak1: (TS23, RNA in situ) PMID:21267068
- Trim9: (TS23, RNA in situ) PMID:21267068; (TS23, RNA in situ) PMID:11960705; 1 more
- Trp53: (TS21, RNA in situ) PMID:19741146
- Trps1: (TS23, RNA in situ) PMID:21267068
- Tsc22d4: (TS21, RNA in situ) PMID:19741146
- Ttyh1: (TS23, RNA in situ) PMID:21267068
- Tubb3: (TS20, immunohistochemistry) PMID:15927725
- Ubr5: (TS23, RNA in situ) PMID:21267068
- Uchl1: (TS22, immunohistochemistry) PMID:14562616
- Vangl1 (VANGL planar cell polarity 1): (TS25, RNA in situ) PMID:16487141
- Vill: (TS23, RNA in situ) PMID:21267068
- Vit: (TS23, RNA in situ) PMID:21267068
- Vps37b: (TS23, RNA in situ) PMID:21267068
- Wasf3: (TS23, RNA in situ) PMID:21267068
- Wnt7b: (TS20, RNA in situ) PMID:8050356; (TS23, RNA in situ) PMID:21267068; 1 more
- Wt1: (TS20, RNA in situ) PMID:8382938
- Zcchc24: (TS20, RNA in situ) PMID:22500632
- Zeb1: (TS21, immunohistochemistry) PMID:14643678; (TS20, immunohistochemistry) PMID:14643678
- Zfp219 (zinc finger protein 219): (TS23, RNA in situ) PMID:21267068
- Zfp24: (TS21, RNA in situ) PMID:18096443; (TS21, RNA in situ) PMID:19544452; 2 more
- Zfp26: (TS21, RNA in situ) PMID:19741146
- Zfp36l1: (TS23, RNA in situ) PMID:21267068
- Zfp40: (TS20, RNA in situ) PMID:8432396
- Zkscan3: (TS21, RNA in situ) PMID:19741146
